NCI-H727
Homo sapiens, Harmonizome dataset Sanger Dependency Map Cancer Cell Line Proteomics

cell line derived from Other Solid Cancers Tumour (Cell Model Passports, SIDM01119)

Link: https://cellmodelpassports.sanger.ac.uk/passports/SIDM01119
Set type: cell line
Association: gene-cell line associations by differential expression of genes across cell lines
Measurement: protein expression by mass spectrometry

Higher abundance (98):
- AAAS (aladin WD repeat nucleoporin)
- ACAT1 (acetyl-CoA acetyltransferase 1)
- ADH5 (alcohol dehydrogenase 5 (class III), chi polypeptide)
- ARMC8 (armadillo repeat containing 8)
- ATP2A2 (ATPase sarcoplasmic/endoplasmic reticulum Ca2+ transporting 2)
- ATP2A3 (ATPase sarcoplasmic/endoplasmic reticulum Ca2+ transporting 3)
- BNIP1 (BCL2 interacting protein 1)
- BOLA1 (bolA family member 1)
- BRI3BP (BRI3 binding protein)
- C2CD2L (C2CD2 like)
- CHGA (chromogranin A)
- CISD1 (CDGSH iron sulfur domain 1)
- CISD2 (CDGSH iron sulfur domain 2)
- CLPB (ClpB family mitochondrial disaggregase)
- COX4I1 (cytochrome c oxidase subunit 4I1)
- COX5A (cytochrome c oxidase subunit 5A)
- COX6C (cytochrome c oxidase subunit 6C)
- COX7A2 (cytochrome c oxidase subunit 7A2)
- COX7C (cytochrome c oxidase subunit 7C)
- COX8A (cytochrome c oxidase subunit 8A)
- COXFA4 (cytochrome c oxidase associated subunit FA4)
- DDX18 (DEAD-box helicase 18)
- DHRS7 (dehydrogenase/reductase 7)
- DHRS7B (dehydrogenase/reductase 7B)
- DLAT (dihydrolipoamide S-acetyltransferase)
- DPAGT1 (dolichyl-phosphate N-acetylglucosaminephosphotransferase 1)
- EI24 (EI24 autophagy associated transmembrane protein)
- FBLL1 (fibrillarin like rRNA 2'-O-methyltransferase 1)
- FBXL19 (F-box and leucine rich repeat protein 19)
- GHDC (GH3 domain containing)
- GPT2 (glutamic--pyruvic transaminase 2)
- GUSB (glucuronidase beta)
- HACD3 (3-hydroxyacyl-CoA dehydratase 3)
- HACL2 (2-hydroxyacyl-CoA lyase 2)
- HAX1 (HCLS1 associated protein X-1)
- HMGA2 (high mobility group AT-hook 2)
- HOXA10 (homeobox A10)
- HS1BP3 (HCLS1 binding protein 3)
- HSD17B12 (hydroxysteroid 17-beta dehydrogenase 12)
- HSPA9 (heat shock protein family A (Hsp70) member 9)
- IDH3B (isocitrate dehydrogenase (NAD(+)) 3 non-catalytic subunit beta)
- IGHVII-60-1 (immunoglobulin heavy variable (II)-60-1 (pseudogene))
- KRR1 (KRR1 small subunit processome component)
- LOC102724978
- LOC105373349 (uncharacterized LOC105373349)
- LOC105377427
- LOC440792
- MAVS (mitochondrial antiviral signaling protein)
- MESTP1 (mesoderm specific transcript pseudogene 1)
- MESTP4 (mesoderm specific transcript pseudogene 4)
- MKKS (MKKS centrosomal shuttling protein)
- MRM1 (mitochondrial rRNA methyltransferase 1)
- MRPL11 (mitochondrial ribosomal protein L11)
- MRPL15 (mitochondrial ribosomal protein L15)
- MRPL49 (mitochondrial ribosomal protein L49)
- MRPS35 (mitochondrial ribosomal protein S35)
- MT-CO2 (mitochondrially encoded cytochrome c oxidase II)
- MTCH2 (mitochondrial carrier 2)
- NARS2 (asparaginyl-tRNA synthetase 2, mitochondrial)
- NDUFAF4 (NADH:ubiquinone oxidoreductase complex assembly factor 4)
- NDUFB10 (NADH:ubiquinone oxidoreductase subunit B10)
- NDUFB11 (NADH:ubiquinone oxidoreductase subunit B11)
- NDUFB9 (NADH:ubiquinone oxidoreductase subunit B9)
- NDUFS5 (NADH:ubiquinone oxidoreductase subunit S5)
- NUCLEOLINP2 (nucleolin pseudogene 2)
- OCIAD1 (OCIA domain containing 1)
- OCIAD2 (OCIA domain containing 2)
- OSBPL8 (oxysterol binding protein like 8)
- PDHX (pyruvate dehydrogenase complex component X)
- PPIB (peptidylprolyl isomerase B)
- PRSS2 (serine protease 2)
- PTCD3 (pentatricopeptide repeat domain 3)
- PTPMT1 (protein tyrosine phosphatase mitochondrial 1)
- RAB6A (RAB6A, member RAS oncogene family)
- RDH11 (retinol dehydrogenase 11)
- RHOT2 (ras homolog family member T2)
- RNPS1 (RNA binding protein with serine rich domain 1)
- RUFY1 (RUN and FYVE domain containing 1)
- SHMT2 (serine hydroxymethyltransferase 2)
- SLC25A3 (solute carrier family 25 member 3)
- SLC25A4 (solute carrier family 25 member 4)
- SLC25A5 (solute carrier family 25 member 5)
- SMIM20 (small integral membrane protein 20)
- SORL1 (sortilin related receptor 1)
- SRSF9 (serine and arginine rich splicing factor 9)
- TIMP1 (TIMP metallopeptidase inhibitor 1)
- TMED2 (transmembrane p24 trafficking protein 2)
- TMEM126A (transmembrane protein 126A)
- TMEM205 (transmembrane protein 205)
- TMEM41B (transmembrane protein 41B)
- TMEM65 (transmembrane protein 65)
- TMX2 (thioredoxin related transmembrane protein 2)
- TOP1 (DNA topoisomerase I)
- UQCRB (ubiquinol-cytochrome c reductase binding protein)
- UQCRC2 (ubiquinol-cytochrome c reductase core protein 2)
- UQCRQ (ubiquinol-cytochrome c reductase complex III subunit VII)
- VGF (VGF nerve growth factor inducible)
- ZNF248 (zinc finger protein 248)

Lower abundance (100):
ACTR10, ADRM1, ANKRD52, AP3S1, ASCC2, C1orf116, CACUL1, CAPZA1, CAPZB, CC2D1A, CMTR1, COG5, COPS3, CORO7, CSTF1, CWC27, DAZAP1, DCAF7, DDX42, DHX16, DNAJB1, DNPEP, DR1, DYNC1LI1, EDC4,
EEF1D, EIF3B, EXOC2, FUBP1, FUBP3, GPX4, GUK1, HGS, HSPA4, KHSRP, KIF14, LAMA1, LRRC47, LSM1, MAD1L1, MAPK3, MED22, MED25, MED30, METAP2, NMRK2, NPLOC4, NTPCR, OGT, PAIP1,
PEF1, PHC3, PHF23, PMM2, POLD2, POLR1A, POLR1C, POP7, PPID, PPP1R9B, PPP2CA, PPP4C, PREP, PRMT1, PRRC2C, PSMA1, PSMA2, PSMA4, PSMA5, PSMC1, PSMC4, PSMD12, PSMD13, PSMD14, PSMD3,
PSMD6, RABIF, RBM12, RNF40, ROCK1, RPAP1, SEPHS1P7, SET, SF3A1, SF3A3, SIRT6, SNRPA, SNX2, SNX27, SNX6, SYNCRIP, TARDBP, TMEM106B, TMEM184C, TRIM56, VPS36, XIAP, XRCC6, ZFR, ZKSCAN2
